Disease: dilated cardiomyopathy 1O
Species: Homo sapiens
Database: Alliance of Genome Resources disease annotations
Description: A dilated cardiomyopathy that has material basis in mutation in the ABCC9 gene on chromosome 12p12.1.
Identifier: DOID:0110451
Synonyms: CMD1O; dilated cardiomyopathy with ventricular tachycardia
Parent terms: is a monogenic disease; is a dilated cardiomyopathy
Evidence codes: IAGP association of genotype and phenotype

Associated genes (1):
- ABCC9 (ATP binding cassette subfamily C member 9): implicated, IAGP
